# negative regulation of lncRNA transcription

Organism: Xenopus laevis
Source: Gene Ontology annotations
Aspect: biological process
Evidence codes: IEA electronic annotation; ISS sequence or structural similarity

Any process that decreases the frequency, rate or extent of the synthesis of a lncRNA.

Genes annotated directly (2):
- wdr82.L (WD repeat domain 82 L homeolog): acts upstream of or within, ISS; IEA
- wdr82.S (WD repeat domain 82 S homeolog): acts upstream of or within, ISS; IEA

Identifier: GO:0140744
Parent terms: is a negative regulation of DNA-templated transcription; is a regulation of lncRNA transcription
Regulates: negatively regulates lncRNA transcription
